# Tricellular tight junction

Organism: Homo sapiens
Source: Enrichr library Jensen COMPARTMENTS
Set type: proteins located in a subcellular compartment
Resource: http://compartments.jensenlab.org/

Genes (20):
- POU3F4 (POU class 3 homeobox 4)
- TMEM38A (transmembrane protein 38A)
- KRT5 (keratin 5)
- CLDN5 (claudin 5)
- MAPK9 (mitogen-activated protein kinase 9)
- OCLN (occludin)
- ILDR2 (immunoglobulin like domain containing receptor 2)
- CLDN19 (claudin 19)
- MAPK10 (mitogen-activated protein kinase 10)
- TWIST2 (twist family bHLH transcription factor 2)
- MARVELD2 (MARVEL domain containing 2)
- MARVELD3 (MARVEL domain containing 3)
- JAM3 (junctional adhesion molecule 3)
- TJP1 (tight junction protein 1)
- TCOF1 (treacle ribosome biogenesis factor 1)
- CLDN1 (claudin 1)
- ILDR1 (immunoglobulin like domain containing receptor 1)
- CLDN3 (claudin 3)
- CDH1 (cadherin 1)
- MARVELD1 (MARVEL domain containing 1)
